GO term: RNA methylation
Species: Caenorhabditis elegans
Database: Gene Ontology annotations
Description: Posttranscriptional addition of a methyl group to either a nucleotide or 2'-O ribose in a polyribonucleotide. Usually uses S-adenosylmethionine as a cofactor.
Identifier: GO:0001510
Parent terms: is a RNA modification; is a macromolecule methylation
Child terms with annotated genes: tRNA methylation (21); rRNA methylation (12); 7-methylguanosine cap hypermethylation (1); RNA (guanine-N7)-methylation (6)
Aspect: biological process
Evidence codes: IDA direct assay

Genes annotated directly (1):
- henn-1 (Small RNA 2'-O-methyltransferase): involved in, IDA PMID:22829772

Further genes annotated to more specific terms (36):
alkb-8 B0205.8 C04F5.8 C23G10.7 C27F2.4 C35D10.12 C53A5.17 E02H1.1 emg-1 F33A8.4 F40F9.10 F45G2.9 F46B6.4 F46B6.5 fib-1 H06I04.3 metl-1 metl-2 metl-5 mtcu-1 nsun-1 nsun-2 nsun-5 R74.7 T14B4.1
tag-72 tfbm-1 tgs-1 thum-3 trm-61A trmt-10A trmt-6 wdr-4 Y45F3A.9 Y49A3A.3 Y92H12A.5
